# error-free postreplication DNA repair

Organism: Saccharomyces cerevisiae S288C
Source: Gene Ontology annotations
Aspect: biological process
Evidence codes: IDA direct assay; IGI genetic interaction; IMP mutant phenotype; NAS non-traceable author statement

The conversion of DNA-damage induced single-stranded gaps into large molecular weight DNA via processes such as template switching, which does not remove the replication-blocking lesions but does not increase the endogenous mutation rate.

Genes annotated directly (10):
- CSM2 (Csm2p): involved in, NAS PMID:19496932
- HRQ1 (ATP-dependent 3'-5' DNA helicase): acts upstream of or within, IMP PMID:36126066
- PSY3 (Psy3p): involved in, NAS PMID:19496932
- RAD18 (E3 ubiquitin-protein ligase RAD18): involved in, IGI with POL30 PMID:10924462; IGI with RAD5 PMID:10924462; NAS PMID:9287349; IGI with MMS2 PMID:9576943
- RAD5 (DNA helicase RAD5): involved in, IMP PMID:19079240; IDA PMID:29742437
- RAD55 (putative DNA-dependent ATPase RAD55): involved in, IDA PMID:24339919
- RAD57 (putative DNA-dependent ATPase RAD57): involved in, IDA PMID:24339919
- RAD6 (E2 ubiquitin-conjugating protein RAD6): involved in, NAS PMID:9287349; IGI with MMS2 PMID:9576943
- SHU1 (Shu1p): involved in, NAS PMID:19496932
- SHU2 (Shu2p): involved in, NAS PMID:19496932

Complexes and other annotated entities (3):
- RAD55-RAD57 complex: involved in, IDA PMID:24339919
- RAD6-RAD18 ubiquitin ligase complex: involved in, NAS PMID:9287349
- Shu complex: involved in, NAS PMID:19496932

Identifier: GO:0042275
Synonyms: error-free PRR
Parent terms: is a DNA damage tolerance
